Organism: Schizosaccharomyces pombe
Source: PomBase single-locus phenotype annotations

Genes whose perturbation gives this phenotype (1):
- clr4 (histone lysine H3-K9 methyltransferase (Suv39) Clr4): clr4-F449Y (amino_acid_mutation, Not assayed or wild type, Chromatin immunoprecipitation experiment) PMID:28682306

Phenotype: FYPO:0010013
Identifier: FYPO:0010013
